Regulon: HY5 binding targets (part 2 of 2)
Species: Arabidopsis thaliana
Database: Plant Cistrome DAP-seq (O'Malley et al. 2016)
Family: bZIP
Product: Basic-leucine zipper (bZIP) transcription factor family protein
GEO sample: GSM1925777
Assay: DAP-seq on PCR-amplified, unmethylated leaf genomic DNA
Peaks: 10140
Target rule: peak summit from 1,000 bp upstream to 200 bp downstream of the gene start

Genes with a peak near their start, continued:
AT4G16748, AT4G16840, AT4G16920, AT4G17100, AT4G17540, AT4G17560, AT4G17650, AT4G17720, AT4G17930, AT4G18080, AT4G18090, AT4G18150, AT4G18220, AT4G18335, AT4G18580, AT4G18590, AT4G18670, AT4G18920, AT4G18940, AT4G18950, AT4G19190, AT4G19380, AT4G19420, AT4G19480, AT4G19550,
AT4G19980, AT4G20080, AT4G20160, AT4G20250, AT4G20690, AT4G20700, AT4G20760, AT4G21010, AT4G21020, AT4G21170, AT4G21240, AT4G21260, AT4G21310, AT4G21865, AT4G21926, AT4G21930, AT4G22180, AT4G22233, AT4G22240, AT4G22265, AT4G22592, AT4G22730, AT4G22820, AT4G23050, AT4G23420,
AT4G23432, AT4G23490, AT4G23620, AT4G23820, AT4G23840, AT4G23880, AT4G23882, AT4G23910, AT4G24025, AT4G24030, AT4G24070, AT4G24090, AT4G24100, AT4G24110, AT4G24204, AT4G24480, AT4G24530, AT4G24805, AT4G25290, AT4G25300, AT4G25330, AT4G25550, AT4G25580, AT4G25620, AT4G25660,
AT4G25710, AT4G25719, AT4G25740, AT4G25920, AT4G26095, AT4G26240, AT4G26310, AT4G26410, AT4G26450, AT4G26480, AT4G26542, AT4G26630, AT4G26810, AT4G26860, AT4G27020, AT4G27510, AT4G27530, AT4G27560, AT4G27657, AT4G27720, AT4G27840, AT4G27900, AT4G27980, AT4G28060, AT4G28070,
AT4G28290, AT4G28350, AT4G28380, AT4G28405, AT4G28564, AT4G28570, AT4G28790, AT4G28815, AT4G28890, AT4G29000, AT4G29310, AT4G29390, AT4G29400, AT4G29590, AT4G29610, AT4G29850, AT4G29905, AT4G29950, AT4G29960, AT4G30000, AT4G30010, AT4G30060, AT4G30250, AT4G30310, AT4G30490,
AT4G30500, AT4G30750, AT4G30830, AT4G31010, AT4G31270, AT4G31290, AT4G31330, AT4G31340, AT4G31350, AT4G31510, AT4G31930, AT4G32030, AT4G32050, AT4G32080, AT4G32120, AT4G32140, AT4G32160, AT4G32290, AT4G32378, AT4G32380, AT4G32480, AT4G32670, AT4G32750, AT4G32760, AT4G32870,
AT4G32900, AT4G33100, AT4G33150, AT4G33180, AT4G33467, AT4G33500, AT4G33540, AT4G33550, AT4G33560, AT4G33625, AT4G33660, AT4G33666, AT4G33700, AT4G33770, AT4G33905, AT4G33980, AT4G34090, AT4G34180, AT4G34320, AT4G34560, AT4G34630, AT4G34810, AT4G34840, AT4G35080, AT4G35150,
AT4G35170, AT4G35670, AT4G35720, AT4G35820, AT4G35850, AT4G36190, AT4G36470, AT4G36550, AT4G36600, AT4G36635, AT4G36660, AT4G36700, AT4G36820, AT4G36850, AT4G37220, AT4G37380, AT4G37420, AT4G37480, AT4G37810, AT4G37895, AT4G38060, AT4G38070, AT4G38280, AT4G38300, AT4G38401,
AT4G38410, AT4G38490, AT4G38700, AT4G38760, AT4G38810, AT4G38940, AT4G38950, AT4G39050, AT4G39130, AT4G39280, AT4G39300, AT4G39420, AT4G39570, AT4G39615, AT4G39700, AT4G39745, AT4G39750, AT4G39753, AT4G39795, AT4G39838, AT4G39952, AT4G39985, AT4G39986, AT4G40011, AT4G40065,
AT4G40070, AT4G40085, AT5G01070, AT5G01075, AT5G01260, AT5G01420, AT5G01670, AT5G01732, AT5G01760, AT5G01850, AT5G01881, AT5G02021, AT5G02025, AT5G02090, AT5G02160, AT5G02280, AT5G02430, AT5G02570, AT5G02580, AT5G02615, AT5G02811, AT5G02890, AT5G02940, AT5G02950, AT5G02960,
AT5G03100, AT5G03285, AT5G03350, AT5G03400, AT5G03406, AT5G03480, AT5G03510, AT5G03560, AT5G03820, AT5G03830, AT5G03880, AT5G03905, AT5G03990, AT5G04000, AT5G04120, AT5G04250, AT5G04270, AT5G04350, AT5G04680, AT5G04750, AT5G04885, AT5G04920, AT5G05220, AT5G05250, AT5G05330,
AT5G05370, AT5G05480, AT5G05550, AT5G05720, AT5G06043, AT5G06130, AT5G06220, AT5G06480, AT5G06755, AT5G06970, AT5G06980, AT5G07090, AT5G07170, AT5G07340, AT5G07360, AT5G07600, AT5G07620, AT5G07860, AT5G07940, AT5G07980, AT5G08630, AT5G08670, AT5G08680, AT5G08780, AT5G09225,
AT5G09370, AT5G09430, AT5G09445, AT5G09560, AT5G09620, AT5G09630, AT5G09820, AT5G09840, AT5G09940, AT5G10070, AT5G10080, AT5G10190, AT5G10290, AT5G10340, AT5G10580, AT5G10690, AT5G10710, AT5G10730, AT5G10740, AT5G10745, AT5G10980, AT5G10990, AT5G11090, AT5G11280, AT5G11610,
AT5G11620, AT5G11650, AT5G11700, AT5G11870, AT5G11970, AT5G11980, AT5G11990, AT5G12040, AT5G12270, AT5G12930, AT5G12940, AT5G12980, AT5G13140, AT5G13760, AT5G13900, AT5G14011, AT5G14080, AT5G14120, AT5G14330, AT5G14390, AT5G14440, AT5G14450, AT5G14580, AT5G14970, AT5G14980,
AT5G14990, AT5G15180, AT5G15190, AT5G15254, AT5G15400, AT5G15500, AT5G15510, AT5G15570, AT5G15853, AT5G15910, AT5G16110, AT5G16120, AT5G16140, AT5G16210, AT5G16375, AT5G16500, AT5G16550, AT5G16810, AT5G16930, AT5G16960, AT5G16980, AT5G16990, AT5G17000, AT5G17010, AT5G17040,
AT5G17073, AT5G17233, AT5G17650, AT5G17660, AT5G17670, AT5G17750, AT5G17795, AT5G18180, AT5G18190, AT5G18200, AT5G18320, AT5G18450, AT5G18630, AT5G18790, AT5G18850, AT5G19060, AT5G19570, AT5G19580, AT5G19860, AT5G19930, AT5G19940, AT5G20165, AT5G20190, AT5G20580, AT5G20670,
AT5G21125, AT5G21378, AT5G21940, AT5G22070, AT5G22120, AT5G22190, AT5G22430, AT5G22450, AT5G22460, AT5G22470, AT5G22550, AT5G22580, AT5G22680, AT5G22690, AT5G22788, AT5G22794, AT5G23280, AT5G23405, AT5G23470, AT5G23490, AT5G23890, AT5G24000, AT5G24060, AT5G24080, AT5G24130,
AT5G24155, AT5G24318, AT5G24500, AT5G24580, AT5G24640, AT5G24750, AT5G24810, AT5G24820, AT5G24940, AT5G24970, AT5G24980, AT5G25070, AT5G25080, AT5G25240, AT5G25280, AT5G25340, AT5G25550, AT5G25600, AT5G26010, AT5G26114, AT5G26600, AT5G26620, AT5G27460, AT5G27470, AT5G27760,
AT5G28052, AT5G28060, AT5G28160, AT5G28295, AT5G28520, AT5G28740, AT5G28821, AT5G33330, AT5G33390, AT5G34870, AT5G34882, AT5G35100, AT5G35450, AT5G35640, AT5G35660, AT5G35690, AT5G35695, AT5G35732, AT5G35970, AT5G36100, AT5G36210, AT5G37280, AT5G37290, AT5G37310, AT5G37710,
AT5G37980, AT5G38000, AT5G38200, AT5G38500, AT5G38520, AT5G38990, AT5G39000, AT5G39090, AT5G39240, AT5G39350, AT5G39410, AT5G39520, AT5G39535, AT5G39560, AT5G39570, AT5G40190, AT5G40290, AT5G40320, AT5G40340, AT5G40630, AT5G40660, AT5G40670, AT5G40810, AT5G40855, AT5G40860,
AT5G40945, AT5G41050, AT5G41060, AT5G41130, AT5G41170, AT5G41580, AT5G41850, AT5G41860, AT5G41890, AT5G42190, AT5G42440, AT5G42510, AT5G42570, AT5G42680, AT5G42740, AT5G42840, AT5G43100, AT5G43140, AT5G43211, AT5G43400, AT5G43535, AT5G43540, AT5G43550, AT5G43770, AT5G43870,
AT5G44060, AT5G44310, AT5G44540, AT5G44568, AT5G44569, AT5G44760, AT5G44860, AT5G45180, AT5G45200, AT5G45480, AT5G45630, AT5G45690, AT5G45700, AT5G45740, AT5G45745, AT5G45790, AT5G45840, AT5G46020, AT5G46380, AT5G46390, AT5G46595, AT5G46874, AT5G46970, AT5G47180, AT5G47190,
AT5G47210, AT5G47380, AT5G47400, AT5G47420, AT5G47480, AT5G47590, AT5G47930, AT5G48440, AT5G48655, AT5G49280, AT5G49540, AT5G49555, AT5G49560, AT5G49700, AT5G49860, AT5G49990, AT5G50136, AT5G50140, AT5G50170, AT5G50230, AT5G50360, AT5G50361, AT5G50460, AT5G51110, AT5G51130,
AT5G51180, AT5G51310, AT5G51340, AT5G51380, AT5G51440, AT5G51670, AT5G51680, AT5G51830, AT5G51880, AT5G51900, AT5G51980, AT5G52180, AT5G52220, AT5G52410, AT5G52420, AT5G52430, AT5G52547, AT5G52580, AT5G52620, AT5G52790, AT5G52950, AT5G52960, AT5G52980, AT5G52990, AT5G53020,
AT5G53140, AT5G53220, AT5G53260, AT5G53270, AT5G53440, AT5G53570, AT5G53810, AT5G53820, AT5G54240, AT5G54540, AT5G54860, AT5G54865, AT5G54870, AT5G54910, AT5G54920, AT5G54970, AT5G54980, AT5G55040, AT5G55045, AT5G55135, AT5G55180, AT5G55210, AT5G55220, AT5G55505, AT5G55508,
AT5G55570, AT5G55580, AT5G55640, AT5G55660, AT5G55950, AT5G56040, AT5G56100, AT5G56140, AT5G56190, AT5G57010, AT5G57080, AT5G57100, AT5G57230, AT5G57567, AT5G57650, AT5G57655, AT5G57760, AT5G57790, AT5G57890, AT5G58090, AT5G58100, AT5G58150, AT5G58160, AT5G58390, AT5G58400,
AT5G58620, AT5G58800, AT5G58900, AT5G59230, AT5G59480, AT5G59740, AT5G59770, AT5G59900, AT5G59960, AT5G59990, AT5G60000, AT5G60010, AT5G60320, AT5G60630, AT5G60670, AT5G60700, AT5G61190, AT5G61510, AT5G61520, AT5G61530, AT5G61620, AT5G61820, AT5G61830, AT5G61940, AT5G62400,
AT5G62420, AT5G62650, AT5G63080, AT5G63085, AT5G63190, AT5G63290, AT5G63300, AT5G63380, AT5G63700, AT5G63940, AT5G64120, AT5G64170, AT5G64180, AT5G64220, AT5G64320, AT5G64395, AT5G64400, AT5G64430, AT5G64460, AT5G64480, AT5G64505, AT5G64550, AT5G64552, AT5G64830, AT5G64850,
AT5G64910, AT5G64970, AT5G64980, AT5G65015, AT5G65120, AT5G65130, AT5G65166, AT5G65260, AT5G65300, AT5G65320, AT5G65370, AT5G65440, AT5G65925, AT5G65990, AT5G66050, AT5G66120, AT5G66220, AT5G66230, AT5G66260, AT5G66270, AT5G66310, AT5G66340, AT5G66480, AT5G66520, AT5G66568,
AT5G66580, AT5G66631, AT5G66650, AT5G66660, AT5G66740, AT5G66770, AT5G66780, AT5G66810, AT5G66840, AT5G66910, AT5G67010, AT5G67020, AT5G67140, AT5G67220, AT5G67350, AT5G67410, AT5G67411, AT5G67455, AT5G67460, AT5G67510, AT5G67610, ATAF1, ATAF2, ATATH8, ATCSA-1,
ATE1, ATECP31, ATERDJ2B, ATERDJ3A, ATERDJ3B, ATG2, ATG8E, ATG8F, ATG8G, ATGSTF13, ATH13, ATHAL3B, ATK1, ATK3, AtLEA4-1, ATLP-1, AtMT4b, ATOEP16-2, ATPXG2, ATRAD17, ATRBP45C, ATRZ-1A, ATS1, ATS3, AtS40-3,
ATS9, ATSDI1, ATSPO11-1, ATSPS4F, ATTPPA, ATTPS6, ATTRX4, ATXR6, ATZW10, AUF1, AUF2, AUG6, AUR2, AVP1, B70, BAG1, BAG2, BAG7, BAK1, BAM4, BAP2, BARD1, BBD1, BBX10, BBX12,
BBX16, BBX19, BBX27, BBX28, BBX29, BBX32, BCAT-2, BEH2, BEH3, BEH4, BEN1, BES1, BETA-OHASE 2, BETA-VPE, BGAL14, BGAL16, BGAL8, BGLU25, BGLU4, BGLU43, BGLU44, BHLH100, BHLH92, BIA1, BIM2,
BIP1, BIP2, BIP3, BLOS1, BMY3, BOA, BOR4, BOR5, BRCA2(IV), BRM, BRU6, BRX, BRXL1, BRXL4, BSK11, BTI3, BTS, BUB3.1, BUG22, BXL3, bZIP, BZIP25, BZIP28, BZIP49, bZIP52,
BZIP60, c-NAD-MDH1, CAB1, CAB2, CAC1, CAD5, CAD9, CAF1b, CALS1, CALS5, CalS7, CAM2, CAMBP25, CAP1, CaS, CAT2, CAT5, CAT7, CAT8, CBF1, CBF2, CBF4, CBSX4, CCA1, CCB3,
CCD7, CCP2, CCR1, CDF2, CDKB1;1, CDPK6, CDR1, CDT1A, CDT1B, CEG, CEJ1, CESA1, CESA10, CGLD27, CGR3, CH1, CHI, CHLI1, CHR4, CHR5, CID6, CIPK12, CIPK15, CIPK16, CIPK8,
ckl4, CKL6, CKS, CKX5, CLA1, CLE27, CLE3, CLE40, CLF, CLH1, CLPP5, CLS, CMT2, CNGC18, CNI1, CNX1, CNX3, CNX7, COG0212, COL4, COL5, COP9, COR27, COR314-TM2, COR413-PM1,
COR413-PM2, COS1, CPA, CPI1, CPK15, CPL3, Cpn60beta3, CPR5, CPSRP54, cPT1, cPT4, CPUORF47, CRF3, CRF5, CRF6, CRK27, CRK3, CRK32, CRK36, CRK41, CRN, CRR21, CRR3, CRR4, CRR6,
CRSH, CRT1a, CRT1b, CRT3, CRU3, CRY3, CS26, CSD1, CSLA10, CSLA11, CSLB02, CSLD6, CSLG3, CSN5B, CSP3, CSY3, CTF18, CTF7, CXE20, CXIP4, CYCA1;2, CYCB2;3, CYCD1;1, CYCP2;1, CYCT1;2,
CYP704B1, CYP705A5, CYP71A15, CYP71B2, CYP71B34, CYP72A15, CYP79C1, CYP81D11, CYP86A7, CYP97A3, CYS2, CYSA, CYSB, CYTC-2, DAA1, DAC, DAL1, DAN1, DAW1, DBP1, DDB1A, DDB2, DDL, DEAR2, DEG3,
DER1, DET1, DET3, DFO, DGAT3, DGD1, DGK1, DGK2, DHAR2, DHDPS1, DHS2, DIN4, DJ1A, DJ1B, DL1E, DMC1, DMR6, DOF4.7, DOGT1, DPD1, DREB2A, DREB2B, DREB2C, DRT102, DRT112,
DSI-1VOC, DSPTP1, DTA2, DTA4, DTX35, DUF6, DUO3, DWA3, EBF1, EBS1, EBS5, ECA4, ECP63, EDA12, EDA3, EDA31, EDA6, EDA8, EDL3, EDR2, EFS, EGY2, EIF2, EIF2 ALPHA, EIF4A1,
eIF4E3, eIF6B, EIP9, ELF4-L4, ELF5A-1, ELIP1, ELIP2, EM1, emb1473, emb1513, EMB2271, EMB2453, emb2731, EMB2754, EMB2766, EMB2771, EMB2788, EMB2795, EMB2804, EMB3101, EMB3120, EMB3126, EMB3136, EMB3144, EMB3147,
EMF1, ENDO5, ENGase85B, ENODL11, ENODL16, ENODL2, ENODL7, ENODL9, ENP, EPC1, ERD10, ERD2, ERD7, ERD9, ERF10, ERF15, ERF2, ERH3, ERO1, ERS, ESE2, ETFQO, ETG1, ETP1, EULS3,
EX1, EX2, EXL2, EXL3, EXL4, EXLA2, EXLA3, EXO70H1, EXO70H3, EXO84B, EXPA16, EXPA2, EXPA21, EYE, FACE2, FAD6, FADA, FAP1, FAS2, FBH3, FBP, FBS1, FBS2, FBW2, FCLY,
FD1, FdC2, FEI2, FER2, FER3, FER4, Fes1A, Fes1C, FEY, FEZ, FH6, FHY1, FIB, FIM1, FIP1, FIP2, FKF1, FLA14, FLA15, FLA9, FLC, FLR1, FLS1, FLU, FMO,
FPS1, FRD3, FRI, FRL2, FRO3, FRS11, FRS6, FSD1, ftsh7, FUS9, FUT4, FZL, G3Pp4, G4, G6PD3, G6PD6, GALS2, GAMMA CA2, GAMMA CA3, GAMMA-H2AX, GAMMA-VPE, GAMT1, GAPCP-1, GAPCP-2, GASA6,
GATA12, GATA15, GATA19, GATL2, GAUT4, GBF1, GBF2, GBF3, GBSS1, GCL2, GDI, GDPD2, GDPD5, GEA6, GH3.3, GH9A1, GH9A3, GH9B16, GI, GIF3, GILP, GIP1, GlcNAc1pUT2, GLN1;5, GLX1,
GLYI4, GLYI7, GLYI8, GolS1, GolS10, GolS2, GolS3, GolS6, GOX3, GPAT7, GPDHp, GPP1, GPT, GPX6, GPX8, GR-RBP2, GR1, GRF8, GRH1, GRP17, GRP19, GRP2, GRP2B, GRP3S, GRX480,
GRXS13, GSA2, GSL1, GSTF8, GSTL3, GSTU1, GSTU7, GSTU9, GT18, GTE2, GTE3, GTE7, GTE8, GTL1, GulLO3, GulLO6, GUN5, GUT1, HA11, HA3, HAC2, HAI1, HAI2, HAOX2, HAT2,
HB17, HB26, HB27, HB28, HCAR, HCC2, HCF107, HCF109, HCF136, HCF152, HCF153, HCF244, HDA08, HDA9, HDG12, HEC1, hemb2, HEME1, HEME2, HEXO2, HGO, HHP3, HIRA, HIS1-3, HISN5B,
HIT3, HLL, HMGB3, HMGB4, HMGB6, HOG1, HON4, HON5, Hop2, HOS15, HPR, HPY2, HRD, Hrd1B, HSA32, HSC70-1, HSF3, HSFA3, HSFA9, HSL1, HTA7, HTA8, HTB11, HTB4, HTB9,
HUB2, HVA22B, HVA22E, HVA22K, HXK3, IAA19, IAA30, IAA33, IAA5, IAA7, ICK1, IDD1, IDH-V, IGMT5, IM, IMD2, IMK2, IMPA-1, IMPA-6, IMPA-9, IMPL2, INDH, iPGAM2, IPK2a, IPMI2,
IPP2, IPT7, IQD22, iqd32, IQD5, IRX14, IRX14-L, IRX9-L, ISU1, ITPK1, IWS1, JAC1, JASON, JAZ3, JAZ5, JAZ6, KAI2, KCO2, KCO3, KCS2, KEA2, KICP-02, KIN2, KINESIN-12B, KLCR1,
KLCR2, KNAT4, KRP2, KRP6, KUP3, KUP5, LACS7, LACS8, LBD1, LBD18, LBD20, LBD4, LBD41, LCAT3, LCB1, LCD, LCR11, LCV2, LEA, LEA18, LEA4-5, LEA7, LEJ2, LETM2, LEW1,
LHB1B1, LHB1B2, LHCA1, LHCA4, Lhca5, Lhca6, LHCB2.2, LHCB2.3, LHCB4.1, LHCB4.3, LHCB6, LHT7, LHY, LON2, LOS2, LOV1, LOX6, LPA3, LPAT5, LPPepsilon2, LPPgamma, LpxA, LSF1, LSH2, LSH3,
LST8-2, LSU3, LTI65, LTO1, LTP12, LTP3, LTP5, LUG, LUP2, LUT2, LYK4, MAA3, MAC5A, MAF3, MAKR1, MAN6, MAN7, MAPKKK14, MAPKKK16, MAPKKK17, MAPKKK18, MAPKKK6, MAPKKK7, MAX2, MBD10,
MBD11, MBD4, MBD7, MBD8, MBD9, MBF1C, MC4, MC8, MCA2, MCCA, MDAR1, MED9, MEE15, MEE18, MEE23, MEE3, MEE31, MEE50, MEE66, MEE67, MEE69, MEF1, MEF14, MEF18, MEF20,
MEK1, MES5, MES6, MES8, MFP2, MGH3, MGL, MGP3, MGT1, MGT4, MGT7, MIF3, MIOX1, MIPS1, MIPS2, MIPS3, MIR158a, MIR158b, MIR159a, MIR164b, MIR165a, MIR172b, MIR390a, MIR405a, MIR420,
MIR777, MIR825, MIR848, MIR863, MIR867, MIZ1, MKK10, MKK7, ML4, MLP165, MNS2, MOP10, MORF3, MPC, MPK15, MPK20, MPK5, MPK7, MRB1, MRE11, MRH1, MRL1, MRL7, MRPL11, MS5,
MSD1, MSH3, MSH4, MSH7, MSL2, MSRB1, MSRB2, MTA, MTHSC70-2, mtLPD1, MTM1, MTP11, MUB2, MUR3, MYA1, MYB102, MYB105, MYB12, MYB3, MYB30, MYB3R-3, MYB43, MYB47, MYB5, MYB6,
MYB67, MYB77, MYB90, MYBR1, MYC2, MYC3, NAC004, NAC006, NAC019, NAC023, NAC032, NAC070, NAC076, NAC089, NAC090, NAC096, NAC1, NAC102, NAC2, NAD-ME2, NADP-ME4, NAGK, NAMT1, NAP12, NAS2,
NAT12, NCBP, NDA1, NDB3, NdhO, NdhT, NDT2, NEF1, NET1C, NET2C, NET3A, NET3C, NF-YB5, NF-YC2, NF-YC9, NG1, NHD1, NHX3, NIMIN-2, NIMIN1, NIP2, NodGS, NOL, NOP56, NOXY2,
NOXY38, NPL41, NPR3, NPY3, NQR, NRAMP4, NSP2, NTF2A, NTL8, NTMC2T2.1, NTMC2T6.2, NUC-L2, NUDT10, NUDT2, NUDX19, NUDX25, NYC1, NYE1, OASA1, OEP16-1, OEP6, OFP18, OGG1, OLEO1, OPCL1,
OPR1, OPR2, OPT2, OPT3, ORA47, ORA59, ORG1, ORP1C, ORP2A, OS9, OTLD1, OTP81, OVA5, OXS2, p24beta2, p24delta5, P58IPK, P5CS1, PA200, PAA2, PABN1, PAKRP1, PANC, PAO1, PAO2,
PAO3, PAP16, PAP17, PAP24, PAP85, PAPS2, PBS2, PC1, PCAP1, PCL1, PD1, PDAT, PDC2, PDE327, PDH-E1 BETA, PDIL1-1, PDIL1-3, PDIL1-6, PDIL2-2, PDS1, PDV1, PDV2, PELPK2, PEN3, PEP,
PERK12, PERK14, PERK15, PETE1, PEX12, PEX22, PEX3, PFI, PFK2, PFL, PFN2, PGLCT, PGLP2, PGM, PGP1, PGR3, PHB1, PHR1, PHS1, PHS2, PHT4;2, PI4K GAMMA 4, PI4K GAMMA 7, PIA1, PID,
PIF4, PIL6, PIMT1, PIMT2, PIN4, PIN7, PIP5K6, PIRL4, PLAT1, PLAT2, PLDALPHA2, PLDGAMMA2, PLDP2, PLL3, PLP3b, PLPB, PLT2, PMAT1, PMAT2, PME1, PMEPCRF, PMSR4, PNC2, PnsB1, PnsL2,
POD1, POM1, POP1, POP2, POR C, PORB, PP2-A1, PP2-A15, PP2-A8, PP2A-1, PP2CA, PP2CG1, PPa2, PPa5, PPD1, PRA1.A3, PRA1.B3, PRA1.B4, PRA1.E, PRA8, PRF3, PRF4, PRF5, PRK, PRN,
PROPEP3, PRP39, PRPL28, PRR3, PRR5, PRR7, PRR9, PSAE-1, PSAE-2, PSAG, PSAH-1, PSAH2, PSAN, PSAO, PSAT1, PSB27, PSB28, PSB29, PSBO1, PSBO2, PSBP-1, PSBQ-2, PSBQA, PSBR, PSBTN,
PSI-P, PSY1, PTAC12, PTAC16, PTAC3, PUB18, PUB19, PUB43, PUB9, PUM18, PUM19, PUM22, PUM23, PUM5, PUMP1, PUP11, PYE, PYL7, PYM, PYR4, PYRB, QQS, QWRF9, RAB18, RAB1A,
RAB1C, RAB28, RABA1c, RABA2b, RABA2c, RABA4a, RABA4B, RACK1B_AT, RAD4, RAD54, RAD9, RALFL32, RANGAP2, RAP2.6, RAS1, RAV2, RBCS1A, RBCS3B, RBE, RBL, RBL15, RBL5, RBOHB, RBR1, RD20,
RDM1, RDR1, RDUF1, RECA2, RECQ4A, REN1, RFI2, RFNR2, RGF6, RGTB2, RH1, RHA1A, RHA1B, RHD1, RHL2, RHS19, RIBA2, RIBA3, RIC3, RIC7, RIPK, RKP, RLK, RLP1, RLP14,
RLP16, RLP22, RLP28, RLP29, RLP34, RLP55, RMA2, RNS2, ROH1, ROPGEF1, RPA2, RPB5D, RPC14, RPL10B, RPL23AA, RPL27, RPL3B, RPL3P, RPL4, RPN8A, RPS15AD, RPS2, RPT1A, RRP41, RS31,
RSH1, RSH3, RSZ21, RTFL1, RTFL15, RTNLB13, RUP1, RUS1, RUS6, RVE2, S6K2, SAB, SAC8, SAD2, SAG101, SAG20, SAH7, SAMDC, SAR1B, SBPASE, SBT4.13, SCAMP2, SCC3, SCL33, SCL8,
SCO2, scpl1, scpl17, SCPL19, scpl20, scpl28, SCPL49, SCRL11, SCY1, SD3, SDC, SDD1, SDF2, SDG14, SDG21, SDH2-1, SDH2-3, SDR5, SEC22, SEN1, SEP1, SEP2, SERPIN1, SESA3, SESA5,
SFH12, SHD, SHH2, SHL1, SHN1, SHOC1, SHV3, SIB1, SIB2, SIEL, SIG4, SIGF, SIP1, SIP2, SIP3, SIP4, SIR, SIRANBP, SIS, SK15, SK16, SK20, SK21, SK5, SKIP1,
SKIP2, SKIP6, SKP2B, sks9, SLK1, SLK2, smB, SMC2, SmD3, SMO1-2, SMP1, SNOR37-2, SNRK2.3, SNRK2.7, SNRK2.9, SOL1, SP1L2, SPA1, SPD1, SPDS1, SPHK1, SPHK2, SPL8, SPPA, SPY,
SQE6, SQS1, SRF2, SRF3, SRG3, SRO2, SRPK4, SRS, SRT2, SS3, SSP4b, SSP5, STE1, STM, STP14, STP9, STR18, STV1, STY17, STY8, SUC1, SUC5, SULA, SULTR1;2, SULTR3;1,
SUMO5, SUO, SUS3, SUVH3, SUVH7, SUVH9, SUVR4, SWEET14, SWEETIE, SWI1, SWI3C, SYN1, SYN2, SYP23, SYP43, SYP61, SYP73, TADA, TAF11b, TAF14, TAF7, TAF8, TAPX, TAS3, TAT7,
TBL12, TBL19, TBL22, TBL27, TBL32, TBL41, TBL42, TBL45, TBL9, TBP1, TBP2, TDP1, TED4, TEM1, TES, TET14, TET2, TEX1, TGA7, TGG1, THH1, THIC, TI2, Tic22-III, TIM10,
TIM17-1, TIN1, TIP3;1, TIR1, TK1a, TKL, TLP-3, TLP7, TMAC2, TMM, TOC1, TOC132, TOC64-III, TOM22-I, TOM3, TOZ, TPC1, TPL, TPPE, TPPF, TPPG, TPPH, TPR2, TPS7, TRFL1,
TRFL3, TRFL6, TRM11, TRM17, TRM27, TRM34, TRM5, TROL, TRP1, TRS120, TRX-M4, TRX1, TSC10B, TSF, TSO1, TSPO, TTA2, TTG2, TTL, TTL4, TTN1, U1A, U2AF35B, U3B, U3D,
U60.2F, UBC16, UBC18, UBC32, UBP13, UBP15, UBP7, UBQ10, UBQ11, UCP3, UFD1, UGE1, UGE2, UGE5, UGT71C4, UGT72B3, UGT72E1, UGT72E2, UGT72E3, UGT73B3, UGT73B4, UGT73B5, UGT74B1, UGT74D1, UGT75B1,
UGT75B2, UGT76E1, UGT78D2, UGT78D3, UGT84A1, UGT84A2, UGT85A1, UGT85A3, UGT85A4, UGT85A7, UGT87A2, UGT88A1, ULT2, UMAMIT11, UMAMIT2, UMAMIT3, UMAMIT7, UMAMIT9, UND, UNE11, UNE18, UNE5, UP6, UPL1, UPL4,
UPL7, UREG, UTR1, UVR3, VAB1, VAD1, VAMP711, VAMP712, VAMP725, VAP27-1, VCS, VEL1, VHA-A, VHA-A2, VHP2;2, VIK, VIM1, VPS41, VPS54, VTC5, VTE1, VTI1B, WAK5, WAKL2, WAKL4,
WAVE5, WIN2, WNK3, WNK6, WOX5, WRKY2, WRKY35, WRKY43, WRKY47, WRKY51, WRKY62, WRKY75, WRKY8, WTF9, XBAT33, XERO1, XIA, XK-2, XLG2, XRCC2, XRN4, XT2, XTH19, XTH6, XTH7,
XTH9, XYP1, Y14, YCF37, YLMG2, YSL5, YSL6, YUC10, YUC8, ZAT, ZFHD1, ZIF1, ZIP4, ZIP7, ZKT, ZW9
